# Fanconi anemia

Organism: Homo sapiens
Source: DISEASES (Jensen lab), knowledge channel; confidence from 1 to 5

A congenital hypoplastic anemia characterized by progressive pancytopenia with bone marrow failure, variable congenital malformations and predisposition to develop hematological or solid tumors. It is a result of a genetic defect in a cluster of proteins responsible for DNA repair.

Genes annotated directly (2):
- FANCM (FA complementation group M): confidence 5, MedlinePlus
- FAAP100 (FA core complex associated protein 100): confidence 5, MedlinePlus

Genes annotated directly: confidence 5, MedlinePlus | confidence 4, UniProtKB-KW (21):
BRIP1 FANCB FANCG SLX4 MAD2L2 XRCC2 FANCA RAD51C FANCC UBE2T FANCE FANCD2 ERCC4 RFWD3 FANCL RAD51 PALB2 FANCF BRCA1 FANCI BRCA2

Identifier: DOID:13636
Synonyms: Fanconi's anaemia; Fanconi's anemia; Fanconi anaemia; Fanconi anemias; Fanconi hypoplastic anemia; Fanconi pancytopenia
Parent terms: is a congenital hypoplastic anemia; is a DNA Repair-Deficiency Disorders
